GO0047485 protein n terminus binding
Homo sapiens, miEAA, miRWalk GO mature

microRNAs (151):
hsa-miR-135a-5p hsa-miR-3200-3p hsa-miR-505-5p hsa-miR-874-3p hsa-let-7a-5p hsa-miR-423-3p hsa-miR-29b-3p hsa-miR-92b-5p hsa-miR-338-3p hsa-miR-612 hsa-miR-15a-5p hsa-miR-146b-5p hsa-miR-125b-5p hsa-miR-760 hsa-miR-339-5p hsa-miR-590-3p hsa-miR-326 hsa-miR-30d-5p hsa-miR-10b-5p hsa-miR-141-3p hsa-miR-9-5p hsa-miR-215-5p hsa-miR-212-3p hsa-miR-26b-5p hsa-let-7f-5p
hsa-miR-330-5p hsa-miR-223-3p hsa-miR-124-3p hsa-miR-342-3p hsa-miR-7-5p hsa-miR-802 hsa-miR-380-5p hsa-miR-25-3p hsa-miR-485-5p hsa-miR-222-3p hsa-miR-769-5p hsa-miR-92b-3p hsa-let-7e-5p hsa-miR-378a-5p hsa-miR-181b-5p hsa-miR-504-5p hsa-miR-30b-5p hsa-miR-125a-5p hsa-miR-93-3p hsa-miR-103a-3p hsa-miR-3144-3p hsa-miR-193b-3p hsa-miR-30a-5p hsa-miR-421 hsa-miR-1296-5p
hsa-miR-361-5p hsa-miR-199a-3p hsa-miR-455-3p hsa-miR-373-3p hsa-miR-122-5p hsa-miR-324-3p hsa-miR-181a-5p hsa-miR-32-5p hsa-miR-335-5p hsa-miR-30c-5p hsa-miR-1260b hsa-miR-375-3p hsa-miR-935 hsa-let-7c-5p hsa-let-7d-5p hsa-miR-23b-3p hsa-miR-424-5p hsa-miR-155-5p hsa-miR-27a-3p hsa-miR-26a-5p hsa-miR-130b-5p hsa-miR-146a-5p hsa-miR-29a-3p hsa-miR-148b-3p hsa-miR-18a-5p
hsa-miR-1301-3p hsa-miR-149-5p hsa-miR-101-3p hsa-miR-605-5p hsa-miR-185-5p hsa-miR-296-3p hsa-let-7b-5p hsa-miR-30e-5p hsa-miR-425-3p hsa-miR-342-5p hsa-miR-204-5p hsa-miR-216b-5p hsa-miR-192-5p hsa-miR-2110 hsa-miR-23a-3p hsa-miR-183-5p hsa-miR-877-3p hsa-miR-454-3p hsa-miR-24-3p hsa-miR-328-3p hsa-miR-1910-5p hsa-miR-17-5p hsa-miR-652-3p hsa-miR-22-3p hsa-miR-1226-3p
hsa-miR-210-3p hsa-miR-505-3p hsa-miR-101-5p hsa-miR-92a-3p hsa-miR-33a-5p hsa-miR-99a-5p hsa-miR-633 hsa-miR-877-5p hsa-miR-615-3p hsa-miR-199a-5p hsa-miR-98-5p hsa-miR-214-3p hsa-miR-1225-3p hsa-miR-20a-5p hsa-miR-34a-5p hsa-miR-93-5p hsa-miR-92a-1-5p hsa-miR-21-5p hsa-miR-18a-3p hsa-miR-195-5p hsa-miR-1285-3p hsa-miR-1-3p hsa-miR-31-5p hsa-miR-10a-5p hsa-miR-106b-5p
hsa-miR-769-3p hsa-miR-186-5p hsa-miR-320a-3p hsa-miR-197-3p hsa-miR-130b-3p hsa-miR-29c-3p hsa-miR-19a-3p hsa-miR-132-3p hsa-miR-608 hsa-miR-378a-3p hsa-miR-374a-5p hsa-miR-96-5p hsa-miR-16-5p hsa-miR-142-3p hsa-miR-337-3p hsa-miR-484 hsa-miR-182-5p hsa-miR-324-5p hsa-miR-150-5p hsa-miR-100-5p hsa-miR-221-3p hsa-miR-744-5p hsa-miR-19b-3p hsa-miR-128-3p hsa-miR-331-3p
hsa-miR-940
